Organism: Homo sapiens
Source: Enrichr library Enrichr Users Contributed Lists 2020
Set type: gene lists contributed by users
Resource: https://maayanlab.cloud/Enrichr

Genes (207):
ABCC8, ACOT1, ACOT2, ADAMTSL4, ADCY6, ADGRV1, AGRP, AIF1L, AIFM3, AOC2, ARHGAP18, ARHGAP30, ARHGDIB, ATG10, CACNA1A, CACNA2D1, CALB2, CASD1, CASK, CATSPERD, CCDC77, CDS1, CEP290, CHIC1, CHST1,
CHST11, CLCF1, CLDN9, CMC4, CNDP1, CPN1, CSMD1, CYP26A1, DBN1, DCLK2, DENND2A, DNAH10, DNAH11, DNAH6, DSEL, DUSP26, E2F5, ECHDC1, ECM1, EVPL, FAM111A, FAM217A, FANCG, FBP1, FBXO4,
FGFBP1, FGFBP3, FLT1, FOXA3, FOXF2, FZD3, GAL3ST2, GCC2, GCOM1, GDF9, GDPD1, GGPS1, GLMN, GLRB, GNAO1, GORAB, GPT2, GRAMD1B, GRK5, GTSF1, HBEGF, HDHD3, HOPX, HOXD8, HPN,
HSPA4L, HYKK, IER3, IFNGR2, IFT22, IGF1R, IL33R, INKA1, INKA2, IQCK, IQGAP2, KCNN1, KDM4C, KIT, KLB, KLHL33, KREMEN2, LAMC3, LDHD, LEMD1, LHX2, LMX1B, LRSAM1, MAMDC4, MANEA,
MBD5, MBOAT1, MEAK7, MICAL1, MLYCD, MME, MN1, MSS51, MTRF1, MYZAP, NAGLU, NCEH1, NCOA7, NDRG4, NEK4, NFRKB, NKD1, NMNAT1, NR2C2, NREP, NT5DC2, NT5E, NTRK2, NUDT10, NUDT11,
PARP10, PCCA, PDE5A, PGA3, PGA4, PGA5, PGAM2, PHLDB2, PHTF1, PIK3C3, PKD2L2, PLA2G4C, PLEKHA2, PLXNA4, PLXNB1, PMS1, PODXL, POGLUT2, POLI, POLR2M, POPDC1, PPP1R12B, PSD3, PTGS1, PTK6,
PTPN4, RARB, RASAL1, RAVER2, RBBP8NL, RCBTB2, RGS10, RIMKLA, RLF, RNLS, ROPN1L, RSBN1, SASS6, SHISA4, SIAE, SLC16A3, SLC1A2, SLC25A35, SLC35D2, SLC38A6, SLC38A8, SLC4A3, SMAD1, SMAD6, SNX19,
SOX12, SOX30, SOX6, SOX7, SPATA2L, SRSF9, STC2, STMN3, SUMF1, SYN1, SYTL3, TAFA1, TESPA1, TIFAB, TMC4, TMEM108, TMEM216, TMEM221, TMEM229B, TMEM260, TMEM38A, TNFRSF4, TSHZ3, TWIST1, TWSG1,
UACA, WDR53, YPEL3, ZFP2, ZMYM1, ZP1, ZSWIM6

Set: B affects D in blastocyst
